Organism: Homo sapiens
Source: Harmonizome dataset GWASdb SNP-Disease Associations (part 2 of 2)
Set type: disease
Association: gene-disease associations by manual GWAS curation
Measurement: genetic association by data aggregation from genome-wide association and other genetic association studies

Genes, continued:
SPACA7, ARHGEF12, EIF4A3, ABAT, MCHR2, GRK6, FRMD8, MUC21, PLA2G6, MAN1A1, PARP8, WDR31, STK38L, LOC100288728, HABP2, DEPDC5, CEMIP2, SFRP2, TP53BP1, SLC6A6, KLHL29, CALHM2, DHX57, TMEM14A, AUTS2,
BCL9, TNFSF13B, RNF14, LOC146513, CRACD, MED17, GAS2, TBX15, ATP2B2, WIPI2, KCNV2, FHL3, LRRC41, GEMIN6, MAP3K1, ERC1, GSTZ1, AOAH, SRPK1, GSG1L, TRMT13, ZDHHC8, DEFB122, COPA, PPRC1,
AACS, DEPTOR, QTGAL, OPN5, ZNF124, ARAF, MRM3, PGR, BRINP3, SCFD2, VAX2, YEATS2, SLC13A1, LAMP1, POMT2, GALP, TEAD1, RIN2, CBLC, PRKAA1, B3GLCT, TMPRSS6, CHRNA1, TBPL2, GNG12,
SLC25A44, TRIM26, KIF26B, MS4A3, ASB3, GATAD2A, CR2, SYT1, MAP3K5, IL16, LARP6, OXCT1, MTERF3, HTRA1, RAI14, NAP1L1, ZNF257, TRIML2, KIF16B, CABIN1, APOM, INPP5A, ERGIC3, SH3TC2, KCNB1,
GRK5, FRMD5, FTCDNL1, MAN2A1, GPR137B, SLIRP, PREX2, NDUFA13, CILP2, CD8A, INTS9, TSSK6, SCAMP5, ST3GAL1, POF1B, A2ML1, HS3ST3B1, ICA1L, ZNF408, CFAP43, LHFPL5, GNA13, WNT2B, CSMD3, ZNRD2,
SMAD3, GLRX3, BPIFB3, GPR68, VPS8, CWF19L2, BMPR1B, SLCO4A1, GARIN1B, NRF1, C1orf174, TPP2, TXNDC11, DPP9, MTCL1, NCOA2, MEIOB, IL18R1, IMPG2, KCNQ1, PLBD1, NCF4, TNK1, IL6, EPHA6,
GRAMD1B, SLC9A4, RPS6KA1, ARHGAP17, RETREG3, TTC23, LRMDA, HLCS, NKRF, PPP3CA, G6PC2, ANK1, ZNF415, HAS2, IL36R, ZFP69, SLC25A48, SHISA9, RAB29, SORCS1, ULK4, CALCRL, GMPS, CARMN, LOC388813,
C19orf47, ITPKB, NOC3L, MYO7B, LOC100507175, IL7, NDP, HNF4A, RIC1, AFG1L, SHCBP1, P2RY12, NFIA, SEC13, RP9P, LOC728392, SYT9, HMCES, NDUFV3, FXN, GRK3, MAPRE2, UNC79, CRAT, PPIP5K1,
HNRNPLL, ABHD16A, TRIM67, MACC1, NAMPT, DNAJC24, WDR33, HIPK1, GLOD4, RRP1B, CYP4F12, PTPRZ1, NOL4, FBXO8, MIPEPP3, LAMA2, FAM171A2, PCGF3, UBASH3B, PTPRS, TAF5L, GCH1, FAXC, FZD3, OTUB2,
USP40, ROBO3, MLN, CNTFR, PAX7, ABTB2, TAP1, PCGF6, PLEKHG5, KMT5C, GFI1, RBMS2, DDX10, RNF144B, GBP6, DDAH1, LEMD2, ST6GAL1, FGD6, SLC6A13, NR5A2, LINC02914, IQSEC1, C17orf67, IRAG2,
ANKRD26, MYO6, GIMAP1-GIMAP5, PRKAB1, IKBKE, NMT1, NRG2, CENPM, PAIP2B, AGPAT1, PEMT, CD33, DCAF17, RERE, CDKL5, UFSP2, PADI2, MYOCD, CLIC5, PP2D1, DELEC1, RUFY3, MAP3K4, EYA2, GSDME,
DUSP22, MSI2, ERCC6, RBM11, TLR1, ZNF792, HIP1, ERICH5, SH3PXD2A, RALBP1, TTC17, CSRNP3, AUH, POU6F2, SRSF7, CARF, CACNA1A, PROM1, AKAP13, ZFHX3, SQOR, TMEM108, SLC35E3, MGAM, FAM13B,
CDC37, DOCK2, ZNF141, ATOSA, HLX, STX17, PPP4R1L, CCDC69, TMEM91, AK9, ZNF815P, SEC23B, USP8, TBX1, MCTP1, GFOD1, LOC100505841, TRIQK, USP9X, RAB22A, ADA2, CECR2, ITGAV, NQO1, CA10,
GHR, CIDECP1, ADD2, STAU2, LRRK1, TESPA1, MAPK8IP3, WASF3, PRR5-ARHGAP8, THUMPD3, PDGFD, HCG26, PASK, LGMN, CNPY3, NTF3, RHBDD1, EPHA5, PCK1, UNC5B, DRC3, DDB2, ARHGAP45, PTGER3, DSG2,
MAOB, HUS1, SLC71A1, PMEL, SYNPR, SEMA4D, ZDHHC23, TTLL11, TRMT2B, DCP1B, CAPRIN2, CSN3, PRIMA1, SFXN1, REPS2, PTPRC, INO80D, UBXN11, ZNF382, IGBP1, SYTL4, AKT2, DIRC1, HAUS4, TRPC6,
MAPDA, PILRA, TMEM255A, MBNL1, DNAI1, IL1RAPL2, ZNF229, AGTPBP1, PRMT8, PTN, ZC3HAV1, AQP9, PDIA3, CHCHD3, SMAD5, NLGN4X, SCG5, KCNK16, GNB4, MAPK4, PPFIBP1, TEAD4, TECPR1, ZSCAN29, LOC284294,
KLHL4, SLC25A21, GLRA2, RAB9A, ICAM3, BARD1, IPCEF1, UBE2R2, MRAS, NAALAD2, MFAP1, FGF1, DSC1, TUBB, CCL25, LOC400958, PART1, ACOT9, RPS9, ARG2, LOC100505718, CAPN9, IL21R, TCTN2, MGAT5B,
FAF2, MRC2, TUSC3, SLC35A3, CCND2, ATAD2, HS3ST4, BIN3, CRIM1, SEMA3A, CADPS, REPIN1, ZNF185, IQCJ, SLIT1, ABHD17C, NRK, ABRAXAS2, PTPRB, DYNC1I1, ODAM, SNTG1, HIVEP3, SLC30A8, SLC4A11,
HPSE, ZNF365, ACR, MICAL3, RUNX1T1, FER, AKR1C3, USP14, NOS2, PALS2, FRMD3, RIMS1, CREB5, METTL15, ME1, ROR1, SSTR5, SNHG32, TNS3, BRCC3, EFNB2, LHCGR, KRR1, C1orf87, OTULIN,
MRPS10, ARHGAP18, ANKH, UBE2H, NSMAF, FAHD1, ATP6V0D2, TRANK1, STYK1, PARL, ZNF839, EPCIP, GRHL2, GNB1, CPEB1, LINC00320, THOC1, RBP3, C20orf173, DNAH12, PDXK, MKS1, CRYL1, OR9G4, FBXO40,
MBOAT1, FER1L6, LIPK, LOC100533997, HGSNAT, EWSR1, FAM120A2P, SYDE2, IL1R2, ASPH, MED13, TRIM33, AGMO, KLF8, TRIM14, KALRN, TTYH2, DCAF12, CARS1, PKD1L2, TGOLN2, PIK3C3, KCNAB2, BEX5, CRAMP1,
LOC646730, KIAA0753, KIF20B, PDLIM5, KCNT1, NEBL, GSTA3, PDE1B, THTPA, PRPS2, APOO, MREG, RNGTT, DGKH, CACNA1C, PDK1, LOC100288181, SCGB1D2, PHF2, PSME4, TTC7A, GATA3, CACNB1, FANCD2, YES1,
AKAP7, RTN1, LHFPL3, TBL1X, GCNT2, MVK, PLPPR5, ZNF271P, OR8G5, RAPGEF1, DENND6A, LOC100506422, ZNF208, ADGRL2, FGF14, ZNF414, RUBCN, TULP3, TSHZ3, TGFBRAP1, FANCC, FOCAD, ITFG1, SLC17A2, GDPD2,
MECP2, ELOVL6, ALAS2, FNTA, CARD6, PLGRKT, FAM216B, PLA2G2E, ERI3, LOC284865, CHIT1, CFAP96, LOC100505504, CSF1R, GRIN3B, LMNA, SCN4A, ZFR2, RASGRF2, ACYP2, FAM13A, LRRC3B, CCDC136, PANK1, GNAT2,
ELP1, TMEM233, SNRPN, JAK2, NDUFA11, DEFB125, STAC, ATP6V1C1, ADAM22, ZDHHC7, ASAP2, TEX41, APBA1, IRAK1, SCD5, CEMIP, GP6, RAMP1, ACTL8, GGA2, SNRPD3, RTN4R, SLAMF1, CD101, BAZ1A,
RAB8B, ROPN1, LYPLAL1, BCAT1, HID1, ASNS, PRKX, CCDC7, RAB11FIP4, KAT6B, TRPS1, LRRC38, ITGB3BP, HOMER1, CEP295, FAM120B, FBXL18, SAMD14, VIPR2, ZNF503-AS1, COX16, USP10, TPO, PPARG, TULP4,
SPMIP2, PTCHD4, C1orf21, MIB1, XPR1, FYN, TTC29, CTNS, SLC8B1, WWP2, TPCN1, NAP1L4, SEC24D, TSPAN2, C21orf91, ARK2N, ARHGAP30, TRIM63, IQGAP1, DRD3, RAD51B, MTARC1, SLC7A7, CAPZB, IGSF1,
LRTM2, LOC643542, LINC01618, ZRANB2-DT, MFN1, PKP4, LOC644838, POMK, ARHGAP8, MYH11, PCDHGA11, PRAMENP, TYW2, SLC5A7, LRRC75A, MMAB, FRK, NTM, SNX8, SF3B3, BEST3, TP63, SDR42E1, PLA2G1B, DYM,
RB1CC1, LRRFIP1, CENPF, ANXA13, LSM10, P3H2, TUFT1, HHIPL1, TFF2, CLNK, ARID5B, VANGL1, RRP15, ALDH1A3, FAM110A, SIDT1, SPDL1, ABCG5, LURAP1L, SNAP91, GUCY2EP, NIPBL, SMIM2-AS1, SLC16A12, OR1E2,
ANXA5, IRX3, GAA, VPS13C, IL1B, ACVR2A, GLS2, SLC6A18, TRHDE, FIGLA, EFHC2, GNG4, PAX5, SYT7, LGI2, CNIH3, EFL1, PRR5, CYFIP2, ANKRD2, DHRS3, HOOK3, TMEM267, CABP1, MS4A14,
SMARCD3, TMEM200A, TAFA2, LRRN2, SYNE1, CHST15, IL1A, ACADSB, CEP85, RBM14-RBM4, ALPK1, BLOC1S5-TXNDC5, BAIAP2L1, LOC650157, CLRN1-AS1, BRD3, TTC28, ABLIM1, FAT3, METAP1, ITGB1, PLB1, TLL2, CDKN1C, ZMAT1,
CACNA2D1, NFASC, LRP2, EMILIN2, REM2, MAD1L1, COG4, GREM2, OR2B3, ZSCAN30, VGLL4, FLJ37035, BCKDHB, APP, INSR, CD274, MAP4, EML6, CHID1, UST, SOBP, MAGEA11, TMLHE, BBS9, ATG10,
RAVER2, FCHSD2, RTL4, PGBD1, PLPPR1, TMEM209, TAC1, PRPSAP2, DDX24, PKIB, WRN, ESRRG, PCDH9, NUDT1, STARD8, NXF1, CALD1, DHRS2, LRRIQ1, KRABD5, REEP1, PARP15, PLA1A, TTC23L, NIBAN2,
COL1A2, ANKFY1, MPHOSPH6, TMEM35A, CNNM1, ARHGAP22, NTRK2, DLC1, GPC3, GIPC2, TET3, RYR3, STAMBPL1, NGF, BCL6, PATJ, BTBD7, ATP10A, UBE3B, SPTBN1, TMPRSS13, SDAD1, PIGG, CAPZA1, DPF3,
SMARCA2, RAB31, EFCAB7, NOP16, SLCO2B1, PPP2CB, KIF6, CSNK2A2, CSRP2, FH, NRCAM, SH2D4B, RET, CACNG4, GLIPR2, NCEH1, ZNF454, COL9A1, MCHR1, SMOC1, CLUHP3, OR4B1, TMEM185A, MAT1A, EPSTI1,
KLHL15, CLPB, RNF217-AS1, ZNF521, NSUN3, GRHL1, JPT2, GUCD1, SNTG2, SYTL3, ADIPOQ, SV2B, ACADM, LGI1, EMSY, LOC100506207, TRPC4, CIPC, ALDH6A1, LINC00466, HIVEP2, STON1, TSPAN18, SH2D3C, GXYLT2,
KIF26A, NDST4, ABCA3, MCF2L2, ENOX1, MIR4500HG, EGFR, MLLT1, SATB1, GSG1, SEPTIN6, KDM5A, THSD7B, GNAS, SLC3A1, KDM4B, EVC2, BTBD16, BAZ2B, HFM1, GREB1, UXS1, PSMD13, CACNA2D4, TRIOBP,
FAM53B, STAG2, DTNA, PPP1R1C, ADCYAP1R1, ABCC13, ITCH, SIL1, HYCC1, MASP1, TOX2, ECE1, MYO1H, PSD3, NETO1, RBMS1, WDFY3-AS2, CXorf58, RBM28, VLDLR, FAM124A, NOSTRIN, LOC100507662, HDX, SEZ6L,
MAPK10, ABCA9, KIAA1671, RAB37, BTBD2, PTCHD3, PTPN1, APOOL, TBXT, PEX14, LDB3, FAM135B, DSC3, NAPB, IL36B, ATF3, KCTD10, ANKS1A, SERINC5, GRM3, COG2, NEO1, CCDC178, IFT52, ANKRD31,
CYP39A1, IGHMBP2, KDM3A, LOC150935, TVP23C-CDRT4, C8B, ATG2B, MYLK, DEPDC1B, KCNE1, CUX1, RTF2, EIF3F, PPP1R7, CTDP1, ZNF682, MYO1D, NDST3, ZFYVE1, FCER1A, CXADR, IL17A, GRIA1, SLC22A4, BTRC,
GRIP2, UBE4B, NKAP, ARAP3, FREM3, LIPF, ENDOD1, MYT1, F8, CAPN5, CEP192, USH1C, ZNF829, TSPAN14, ACTR3, NEB, MFSD12, MS4A5, FRS2, CDCP2, CELF4, ITGA1, PKP2, TATDN1, LMF2,
LGALS9, AGBL3, CATSPER4, RSPH14, METTL24, CACNB2, UQCC2, VWF, C6orf58, TARS3, ADGRV1, MRM2, TSNARE1, HADHA, LAMC3, SLC25A24, RBKS, PARVG, COQ8B, MPPED2, HOXA11, EMBP1, IFT140, EIF2AK4, VBP1,
ATF7IP2, SLC8A1, FBLN5, AWAT2, RIF1, ZNF264, PRIMPOL, FLT3, ZNF879, LOC389033, PDK3, CDH12, LAMP2, KCNMB1, PCDHA1, GNG2, CECR3, COL26A1, CAGE1, KCNJ16, CHKA, SSR3, CEP85L, KANK4, SLC35F2,
OLFM3, CDK2, ACTB, SLMAP, DIS3L2, AP3B2, ADAMTS20, PREX1, CLEC2A, TSEN15, LAX1, MIDEAS, FLACC1, MYO1F, AKNA, MXD1, COL7A1, KL, HAGH, ANKRD33B, IRAK3, PLEKHG6, ANKS4B, INPP1, SNX31,
ATG5, ZNF664-RFLNA, EOLA1, CD109, ADH7, PLA2G4E, WDR37, CDC42EP3, RAB40B, AOX2P, HDGFL3, TGIF1, MTNAP1, HNF1B, E2F7, VSTM2B, PGM5, MCM3, NEIL3, AP3B1, COBL, DIRC3, GADD45A, CDK13, MYO1B,
GABRA2, TCERG1L, KCNQ5, NRDE2, TMEM26, EPDR1, DIAPH1, EARS2, DNAH10, PZP2P, TYMSOS, CREB3L2, COBLL1, ATP6V1E2, ELOVL7, YIPF5, GAB3, MTMR10, TPST2, TANGO6, OSCP1, ARHGAP23, SLC6A7, ARK2C, TANK,
GAS6, ADAMTS17, COL4A6, CPXM2, MSH5, MYOM1, TXNRD1, CYB5B, RRAS2, NRP2, AVEN, DCAF8, FAM124B, LINC02389, MEIS2, ABCA11P, MATR3, RGS6, SYNJ2, MED16, TMCC1, CDYL2, COL6A3, LINC00545, TUBD1,
OTX2-AS1, PRKCQ, EGFEM1P, FILIP1, MTMR6, DDX18, SYNE3, ERN1, EPB41L4A, AMBRA1, MRPS15, DEF8, PDCD1LG2, RXRA, SIGLEC7, ORC4, ARB2A, TXNDC2, AP1B1, KLHL3, OSMR, BEX4, INSC, NPTXR, LINC00536,
RNF139, UPB1, LOC440600, KRT38, OR6T1, LOC100131347, NAA16, ZMYND11, PTCD3, METTL25, HSPA12A, TIPARP, ENPP6, KCNC4, KIF3A, PRPF31, SLC9A2, ROCK2, NBN, KLHL6, CIITA, LAMA1, KCNJ6, ZNF652, TMEM61,
ORC5, OR1D2, KLHL1, UBR3, SLC7A11, SCUBE2, TTC21B, BICRA, DNAJC15, EPHA4, ANXA1, KIF13B, HUS1B, TYMS, CYTH4, PLA2G12B, AAA1, PSAP, GBP2, MYOC, CSRP1, AK8, BLK, SAFB, ENPP2,
SURF6, KLRB1, PDHX, NUB1, LRIG3, RPS6KA6, GRB10, CD9, ACSL1, SAAL1, TRAF3, TSPEAR, ENAH, SCARA5, SYT6, IL33R, LINC01121, CWC15, FFAR4, ADCY3, SLC35C1, TRIM44, LRGUK, HDAC4, CRACDL,
FERMT1, VCL, STXBP6, STXBP5L, DGKI, MCPH1, SLC6A5, TNIK, TGFBR2, SHLD1, KRT76, LNX1, DMGDH, PIWIL4, NDUFB11, CDK7, ITGB3, ADNP2, KCNAB1, MYH13, VASH2, GADL1, KIAA1958, DAOA-AS1, SPATA22,
MED31, DEFB1, FLRT2, RPL39, FLJ40288, USH2A, GDPD5, NIT2, DHX35, FNDC3A, LOC100129636, KRT4, ILDR1, MME, COA6, TSPAN19, DYDC2, ZDHHC13, SLC22A3, HTR2A, TOMM70, EHD2, PCDH19, MYT1L, KCNK13,
GSDMD, ABCC11, MID1, SACK1B, EEF2K, MLPH, CCDC60, RIMBP2, ENOSF1, MCC, MAP1B, SYN1, THADA, POLA1, CDC42BPB, SHROOM2, SMC6, KATNAL1, CYTH1, CPAP, UBD, RAPGEF2, GALNT15, RNF17, DPH6,
ELF1, TMTC1, CEP104, PRLR, GALNT2, ZC3H6, LINC01630, ARHGEF37, RERGL, SULT1E1, LCT, CCDC86, NLGN1, DHX29, ADORA1, HMCN2, DACH1, RHAG, AKAP8L, ST6GALNAC1, CLIP4, GPR176, TSPOAP1, CRYM, EXOC2,
TCP11L2, SLC15A1, FGD5, ZC3H12C, MRTFB, MLLT3, TAGLN3, FNBP1, TTLL9, LASP1, TNFRSF11B, ZIM2, NCOA3, LPAR3, PPP6R1, DOCK8, YTHDC2, CCDC162P, DCUN1D2, HJURP, HOXA11-AS, UBR4, TNRC6B, UCHL5, LPAL2,
GNA14, OR10G9, SLC8A3, SYNGR1, GPR158, FAM178B, ZNF724, KLB, INTS7, BICC1, PROSER2, DYTN, LOC100505918, TOX3, EFCAB13, EXT1, SLC26A11, CCDC102B, CIMIP2C, VWA3B, ZBED11, SETDB2, TMEM181, EFR3B, ZNF804A,
CCDC93, SH3BP1, MSRA, GPCPD1, CD99L2, TSHR, TMEM105, OVCH1, MAP3K8, DAP, KAZN, GCM1, GALNT10, KTN1, AHI1-DT, OR11H6, MTSS1, DTNB, SATL1, COL5A2, HS6ST2, ATP2A3, SLC5A8, SUN1, NR1H3,
ZNF225, BBOX1, EZH2, WIPI1, TMEM92, HDAC8, RPF2, POLR1A, OR2J3, BPIFB4, SEC22A, DMAP1, POU2F1, GLB1, NGEF, ARNT2, FBXO15, ADGRF2P, KAT2B, ACSM5, ARHGAP33, ATP1A4, CCDC40, SNPH, DNAI7,
LNP1, TRIP12, ARFRP1, LIMD1, RNF126, TDRD5, PTCH1, TOX, NOL4L, ERICH6B, TRERF1, CBS, BIRC6, FBXO10, FTSJ3, MB21D2, PSMC5, RNF122, DGKB, TLR8, JKAMP, RUNX3, VRK1, B4GALT6, IRAG1-AS1,
SPATA16, IQSEC2, LOC100506124, CEP112, SAMD5, MEP1B, KLF12, CNST, MED13L, FER1L6-AS1, TMEM72-AS1, RGS9BP, TGFA, SLC22A5, NPR3, VSTM5, PTCHD1, ATP2B3, DARS1, CYP27C1, PAMR1, SCYL2, PACRG, PSMD1, GREB1L,
SLC66A2, MS4A7, PDE11A, SULF1, ZBTB16, COQ6, CEP128, EEA1, CTCFL, EFCAB11, SIPA1L2, RPIA, CLMB, FOXN4, CHN1, SKAP1, KCNJ5, POLR3A, ZNF165

Gene list: central nervous system disease
A nervous system disease that affects either the spinal cord (myelopathy) or brain (encephalopathy) of the central nervous system. (Human Disease Ontology, DOID_331)
Link: http://jjwanglab.org/gwasdb/gwasdb2/gwasdb2/go_trait/DOID:331
